microRNA set: NPEPPS
Species: Homo sapiens
Database: miEAA, NPInter mature

microRNAs (110):
- hsa-miR-1183
- hsa-miR-1184
- hsa-miR-1197
- hsa-miR-1208
- hsa-miR-122-3p
- hsa-miR-1228-3p
- hsa-miR-1237-3p
- hsa-miR-124-3p
- hsa-miR-1252-5p
- hsa-miR-126-3p
- hsa-miR-1286
- hsa-miR-129-2-3p
- hsa-miR-1305
- hsa-miR-1321
- hsa-miR-141-3p
- hsa-miR-144-3p
- hsa-miR-154-3p
- hsa-miR-15a-3p
- hsa-miR-15b-3p
- hsa-miR-16-1-3p
- hsa-miR-181a-2-3p
- hsa-miR-195-3p
- hsa-miR-199a-3p
- hsa-miR-199b-3p
- hsa-miR-200a-3p
- hsa-miR-21-3p
- hsa-miR-212-3p
- hsa-miR-216a-3p
- hsa-miR-22-3p
- hsa-miR-27b-3p
- hsa-miR-299-3p
- hsa-miR-30a-3p
- hsa-miR-30b-3p
- hsa-miR-30c-1-3p
- hsa-miR-30d-3p
- hsa-miR-30e-3p
- hsa-miR-31-3p
- hsa-miR-3119
- hsa-miR-3137
- hsa-miR-3140-3p
- hsa-miR-3148
- hsa-miR-3153
- hsa-miR-3154
- hsa-miR-3157-5p
- hsa-miR-3173-3p
- hsa-miR-3183
- hsa-miR-3194-5p
- hsa-miR-329-3p
- hsa-miR-338-3p
- hsa-miR-33a-3p
- hsa-miR-340-3p
- hsa-miR-342-3p
- hsa-miR-345-5p
- hsa-miR-362-3p
- hsa-miR-363-3p
- hsa-miR-374a-3p
- hsa-miR-374b-3p
- hsa-miR-377-3p
- hsa-miR-409-3p
- hsa-miR-412-3p
- hsa-miR-424-3p
- hsa-miR-4274
- hsa-miR-4307
- hsa-miR-4319
- hsa-miR-449b-3p
- hsa-miR-451a
- hsa-miR-452-3p
- hsa-miR-454-3p
- hsa-miR-455-3p
- hsa-miR-491-3p
- hsa-miR-497-3p
- hsa-miR-498-5p
- hsa-miR-500a-3p
- hsa-miR-500b-5p
- hsa-miR-501-3p
- hsa-miR-502-3p
- hsa-miR-513a-3p
- hsa-miR-513b-5p
- hsa-miR-513c-5p
- hsa-miR-514b-3p
- hsa-miR-517-5p
- hsa-miR-548b-3p
- hsa-miR-548c-3p
- hsa-miR-548d-3p
- hsa-miR-548g-3p
- hsa-miR-548s
- hsa-miR-548v
- hsa-miR-570-3p
- hsa-miR-575
- hsa-miR-589-3p
- hsa-miR-605-5p
- hsa-miR-608
- hsa-miR-614
- hsa-miR-622
- hsa-miR-624-3p
- hsa-miR-640
- hsa-miR-644a
- hsa-miR-659-3p
- hsa-miR-664a-3p
- hsa-miR-671-3p
- hsa-miR-6838-5p
- hsa-miR-711
- hsa-miR-766-3p
- hsa-miR-770-5p
- hsa-miR-890
- hsa-miR-92a-1-5p
- hsa-miR-93-3p
- hsa-miR-935
- hsa-miR-942-5p
- hsa-miR-944
